Gene list: FLO-1
Species: Homo sapiens
Database: Harmonizome dataset Sanger Dependency Map Cancer Cell Line Proteomics
Description: cell line derived from Esophageal Carcinoma Tumour (Cell Model Passports, SIDM01041)
Link: https://cellmodelpassports.sanger.ac.uk/passports/SIDM01041
Set type: cell line
Association: gene-cell line associations by differential expression of genes across cell lines
Measurement: protein expression by mass spectrometry

Higher abundance (98):
WARS2, ME2, BCL2L13, KNTC1, SON, NFU1, COMT, COQ7, ACOT13, MTHFD1L, COX20, TIMM50, MRPL48, PSAP, USP11, ALDH4A1, DLAT, UBN2, PRKAR2B, NDUFB1, DHODH, SDHB, MTR, C8orf82, NDUFA7,
RRP1B, AIFM1, MRPS15, C1QBP, NDUFB7, TPP1, CHTOP, MRPL11, RBM7, PDHA1, ECH1, VARS2, NDUFV2, CHCHD1, MFAP1, HMOX1, MRPL40, TRABD, MRPS31, ANPEP, COXFA4L3, PDP1, DNASE2, UTRN, TXNRD2,
TAP1, FKBP8, CNTNAP1, PNPLA6, NDUFS6, MRPL54, SNTB2, HMGN4, ACOT9, GMPR, NIPSNAP1, ACAT1, NUP98, GGACT, SARS2, CCDC81, ADGRE5, STOM, ICAM5, SKIC3, SLC39A14, DPP7, SDHA, MICB, NDUFB11,
FYTTD1, SOD2, NUP35, SF3A2, NMNAT3, MT-ATP8, HCCS, NADK2, NDUFB10, APOO, MRPS11, NDUFB5, HSDL2, HNRNPH2, USP9X, PDHB, SLC25A1, PHACTR4, COX6B1, PLD3, LOC105375028, HSPA9, ICAM1

Lower abundance (100):
AIF1L, COPA, ATG3, SRP68, RPL36A, PI4KA, CHD5, FADS2, PAPSS1, EIF3A, EIF4G1, CELF2, UPF1, DDX6, AFG2B, STAU2, BZW2, NFATC2IP, SMARCA2, UNC45A, ZWINT, COG5, PRDM15, CHPT1, RPL27A,
RWDD3, TRO, SRP54, ATXN2L, BZW1, RPL6, LRRC27, NT5C3A, TXNDC9, CDK9, EIF3E, DNAAF5, DCXR, EML6, VPS13C, RPL34, MTCL2, DNAJB1, KIF3B, HOOK3, RPLP0, MDP1, C3, GPS1, COPB1,
RPL24, DOCK9, RFC2, DRG1, EIF5, PPP1R14B, BRCA2, COXFA4, RFFL, OSBPL5, GTF3C5, DDB1, INF2, AFF4, EIF3M, RPL9, USP8, DCAF6, RNF214, DCD, FKBP1A, TSSC4, RPS10, SRPK2, ICMT,
GPATCH4, NUDT1, RPS24, MCTS1, UBFD1, NAA15, PNKP, EIF2S2, EIF3F, PCYOX1L, PSMG1, USP47, DGCR8, CUL2, RPL31, RPL8, DERL1, AK6, YJU2, TRAPPC8, CNOT1, TSR1, SNX30, PPP6R1, LOC105376559
